Sandhoff disease
Rattus norvegicus, Rat Genome Database disease ontology annotations

A GM2 gangliosidosis that is characterized by an accumulation of GM2 gangliosides, particularly in neurons, and that has material basis in mutation in the beta subunit of hexosaminidase (HEXB) on chromosome 5q13.

Identifier: DOID:3323
Synonyms: adult Sandhoff disease; beta-hexosaminidase-beta-subunit deficiencies; beta Hexosaminidase beta Subunit Deficiency; gangliosidosis G(M2), type II; Gangliosidosis, GM2, type II (Sandhoff or variant 0); GM2 Gangliosidosis, Type 2
Parent terms: is a GM2 gangliosidosis
Child terms with annotated genes: Sandhoff Disease, Infantile Type (1)
Evidence codes: ISO sequence orthology; ISS sequence or structural similarity

Genes annotated directly (2):
- Ccl3 (C-C motif chemokine ligand 3): ISO PMID:15155903
- Hexb (hexosaminidase subunit beta): ISO from CTD; ISO from OMIM; ISO from ClinVar PMID:10724; 3 more
